increased serum ferritin
Homo sapiens, Harmonizome dataset HPO Gene-Disease Associations

Abnormal raised concentration of ferritin, a ubiquitous intracellular protein that stores iron, in the blood. (Human Phenotype Ontology, HP_0003281)

Link: http://compbio.charite.de/hpoweb/showterm?id=HP:0003281
Set type: phenotype
Association: gene-phenotype associations by mapping disease genes to disease phenotypes
Measurement: association by data aggregation

Genes (17):
BCS1L CP FTH1 FTL GLRX5 HFE HJV PIEZO1 PRF1 PUS1 SLC25A38 SLC7A7 STEAP3 STX11 STXBP2 TFR2 XIAP
